Organism: Homo sapiens
Source: Human Reference Atlas ASCT+B tables
Organ: spinal cord
References: https://doi.org/10.1016/j.neuron.2023.01.007

Gene markers (3):
NPY, SAMD3, HMCN1

Cell type: Dorsal Inhibitory Neuron 9, spinal cord
Located in: lumbar spinal cord dorsal horn
